Organism: Danio rerio
Source: FishEnrichr library GO Biological Process 2018
Set type: genes annotated to a Gene Ontology biological process

Genes (25):
cdh1, cdh10a, cdh11, cdh12a, cdh13, cdh15, cdh16, cdh17, cdh18a, cdh18b, cdh19, cdh2, cdh26, cdh27, cdh28, cdh31, cdh4, cdh5, cdh6, cdh7a, cdh8, fat1a, LOC100329245, pcdh18a, si:dkey-30c15

Set: calcium-dependent cell-cell adhesion via plasma membrane cell adhesion molecules (GO:0016339)
